Disease: hereditary spastic paraplegia 23
Species: Mus musculus
Database: Alliance of Genome Resources disease annotations
Description: A hereditary spastic paraplegia that has material basis in variation in the chromosome region 1q24-q32.
Identifier: DOID:0110774
Synonyms: Abdallat Davis Farrage syndrome; Abdallat syndrome; Lison syndrome; spastic paraparesis, vitiligo, premature graying, characteristic facies; Spastic paraparesis-vitiligo-premature graying-characteristic facies syndrome; spastic paraplegia 23
Parent terms: is a autosomal recessive disease; is a vitiligo; is a hereditary spastic paraplegia; is a Facies
Evidence codes: IEA electronic annotation

Associated genes (1):
- Dstyk (dual serine/threonine and tyrosine protein kinase): implicated via orthology, IEA based on DSTYK (Hsa)
